Organism: Homo sapiens
Source: Harmonizome dataset COMPARTMENTS Text-mining Protein Localization Evidence Scores
Set type: cellular component
Association: protein-cellular component associations from automated text-mining of biomedical literature
Measurement: association by text-mining

Genes (32):
- IRGM (immunity related GTPase M)
- VPS41 (VPS41 subunit of HOPS complex)
- SBF2 (SET binding factor 2)
- ZFYVE26 (zinc finger FYVE-type containing 26)
- GPR143 (G protein-coupled receptor 143)
- VPS18 (VPS18 core subunit of CORVET and HOPS complexes)
- MCOLN1 (mucolipin TRP cation channel 1)
- CD164 (CD164 molecule)
- MTMR2 (myotubularin related protein 2)
- LAMP1 (lysosome associated membrane protein 1)
- SYT3 (synaptotagmin 3)
- VTI1B (vesicle transport through interaction with t-SNAREs 1B)
- PRKD3 (protein kinase D3)
- SLC11A1 (solute carrier family 11 member 1)
- SH2D3A (SH2 domain containing 3A)
- EGOT (eosinophil granule ontogeny transcript)
- EPCAM (epithelial cell adhesion molecule)
- NSF (N-ethylmaleimide sensitive factor, vesicle fusing ATPase)
- TPM3 (tropomyosin 3)
- VPS8 (VPS8 subunit of CORVET complex)
- VAMP2 (vesicle associated membrane protein 2)
- PI3 (peptidase inhibitor 3)
- NPC1 (NPC intracellular cholesterol transporter 1)
- SYT1 (synaptotagmin 1)
- PFN4 (profilin family member 4)
- ARF6 (ARF GTPase 6)
- M6PR (mannose-6-phosphate receptor, cation dependent)
- PFN2 (profilin 2)
- PFN1 (profilin 1)
- EEA1 (early endosome antigen 1)
- SCARB2 (scavenger receptor class B member 2)
- MAPRE1 (microtubule associated protein RP/EB family member 1)

Gene list: endolysosome membrane
The lipid bilayer surrounding an endolysosome. An endolysosome is a transient hybrid organelle formed by fusion of a late endosome with a lysosome. (Gene Ontology, GO_0036020)
